Organism: Homo sapiens
Source: Harmonizome dataset Pathway Commons Protein-Protein Interactions
Set type: interacting protein
Association: protein-protein associations from low-throughput or high-throughput protein-protein interaction data
Measurement: association by data aggregation

Genes (73):
ABCC9, ANKRD28, C1QBP, COIL, CREBBP, DDX20, DDX21, DHX15, DHX30, DHX9, DKC1, EED, EP300, FBL, GAR1, GEMIN2, GEMIN4, GEMIN5, GEMIN6, GEMIN7, GET1, GPATCH4, HNF4A, HNRNPA1, HNRNPF,
HNRNPUL1, IPO5, KPNA1, KPNA2, KPNA6, KPNB1, LARP7, LIN28A, MAPK1, MED1, MED24, NCOA1, NCOA6, NHP2, NOLC1, NOP10, NOP56, NOP58, NUFIP1, PABPC1, PINX1, PPARA, PPARGC1A, RPL17, RRP9,
RSL1D1, RUVBL1, RUVBL2, SART3, SMN2, SNRPB, SNRPD1, SNRPD2, SNRPD3, SNRPE, SNRPF, SNRPG, SNRPN, SNU13, SSB, TARDBP, UBC, URB1, WDR43, WRAP53, XPO1, ZNHIT3, ZNHIT6

Set: TGS1
trimethylguanosine synthase 1.  (NCBI Entrez Gene Database, 96764)
Link: http://www.ncbi.nlm.nih.gov/gene/96764
